Organism: Rattus norvegicus
Source: Rat Genome Database disease ontology annotations
Further genes annotated only to more specific terms: 536
Evidence codes: ISO sequence orthology

Genes annotated directly (3):
- Ctnnb1 (catenin beta 1): ISO from ClinVar PMID:10213482
- Gnai2 (G protein subunit alpha i2): ISO from ClinVar
- Tp53 (tumor protein p53): ISO PMID:28387921

Disease: Adrenal Cortex Neoplasms
Tumors or cancers of the ADRENAL CORTEX.
Identifier: DOID:9005582
Synonyms: Adrenal Cortex Neoplasm; adrenal cortical tumors; Adrenal cortical tumor, somatic; ADRENOCORTICAL TUMOR, SOMATIC; neoplasm of adrenal cortex
Parent terms: is a adrenal cortex disease; is a Adrenal Gland Neoplasms
Child terms with annotated genes: adrenal cortical adenoma (8); adrenal adenoma (8); adrenal cortex cancer (531)
